short lived
Drosophila melanogaster, FlyBase phenotype annotations (phenotypic class, or the anatomical structure affected)

Phenotype that is a shorter adult life-span than wild-type.

Identifier: FBcv:0000385
Synonyms: increased adult mortality
Parent terms: is a increased mortality
Aspect: phenotypic class

Genes whose perturbation gives this phenotype (496):
- BC1: BC1<BC1>
- Nna1: Nna1<PL90> PMID:20620870
- nob: nob<KS49> PMID:8126596
- Sdc: Sdc<BG02774> PMID:20585652
- lncRNA:mimi: lncRNA:mimi<Δ> PMID:36170367
- dila: dila<81> (recessive) PMID:21750193
- cert: cert<1> PMID:17592126
- cher: cher<I1849T.STOP> PMID:36066120; cher<G1789S.STOP> PMID:36066120
- eag: eag<1> PMID:8776866
- Atg5: Atg5<5cc5> (conditional) PMID:29934091
- Mrp4 (Multidrug resistance protein 4): Mrp4<M1> PMID:25474322; Mrp4<M2> (recessive) PMID:25474322
- mor(1)5: mor(1)5<1>
- Fmr1 (Fragile X messenger ribonucleoprotein 1): Fmr1<3> PMID:22993428
- p38b: p38b<Δ45> (recessive) PMID:22014527
- sl: sl<CR01192-TG4.0> PMID:40862571
- 5-HT1A: 5-HT1A<Δ5kb> PMID:21818550
- Trxr1 (Thioredoxin reductase 1): Trxr1<G0477> PMID:11796729; Trxr1<Δ2> PMID:11796729
- Toll-9: Toll-9<KO> PMID:21386906; Toll-9<KO> (chemical conditional) PMID:36718365
- orb2: orb2<c06090> PMID:21900268
- CYLD: CYLD<mr4> (recessive) PMID:17765686
- Taf11: Taf11<5> (recessive) PMID:26257286; Taf11<1> (recessive) PMID:26257286
- Pink1: Pink1<B9> PMID:25340511; Pink1<B9> PMID:38273330; Pink1<B9> PMID:24901221; 5 more
- Ccs: Ccs<29E> PMID:18948262
- Rel: Rel<E20> PMID:23502677; Rel<E20> PMID:30446385; Rel<E38> PMID:23502677; 8 more
- CTCF: CTCF<KO> PMID:30021792
- Utx: Utx<Δ> PMID:23900545; Utx<c499> PMID:29809154; Utx<Δ> (recessive) PMID:29247011
- g: g<1> (male) PMID:17435236
- atl: atl<1> PMID:17030474
- casp: casp<K551R> PMID:32760885
- mir-92b: mir-92b<KO> (female, recessive) PMID:25535920
- Ttc19: Ttc19<f05160> PMID:21278747
- SCCRO3: SCCRO3<J155> PMID:26792857
- mir-9a: mir-9a<J22> (male, recessive) PMID:25535920
- Hsp70Bb: Hsp70Bb<+t14> (conditional) PMID:11404055
- Aprt: Aprt<5> PMID:38700995
- BckdhA: Bckdha<Δ> (dominant) PMID:39838082
- Atg7: Atg7<d06996> PMID:36469518
- dor: dor<1> (male) PMID:17435236; dor<4> (male) PMID:17435236; dor<1> (female) PMID:17435236
- Rcd4: Rcd4<1> (recessive) PMID:32543652; Rcd4<2> (recessive) PMID:32543652
- upd3: upd3<Δ> (dominant, conditional) PMID:34019841
- esg: esg<BG01042> (female limited) PMID:20686706
- p120ctn (p120 catenin): p120ctn<308> PMID:24349561
- EMRE: EMRE<1> PMID:31042479
- polyph: polyph<MB02238> (conditional) PMID:24210616
- Def: Def<SK3> (conditional) PMID:31358113
- Vps13 (Vacuolar protein sorting 13): Vps13<c03628> (recessive) PMID:28107480; Vps13<c03628> PMID:32994170; Vps13<null> PMID:32994170
- Bug22: Bug22<KO> PMID:24414207
- BaraB: BaraB<LC1> (dominant) PMID:35714143
- Atf3: Atf3<76> (male) PMID:22851689
- Sod1: Sod1<X-39> PMID:12972424; Sod1<X-39> PMID:10381207; Sod1<unspecified> PMID:2112250; 7 more
- Nplp2: Nplp2<154> (nutrition conditional) PMID:30995484; Nplp2<SK> (nutrition conditional) PMID:30995484
- mir-279: mir-279<ex36> PMID:26042831
- st: st<1> PMID:30154211
- Tre1: Tre1<Δ157> (male) PMID:16783380
- Spg7: Spg7<del> PMID:33075064; Spg7<del> PMID:29467464
- mip130: mip130<1-723> PMID:15256498
- LKRSDH: Lkrsdh<MB01942> PMID:38637528
- mor(1)4: mor(1)4<1>
- l(1)adl13: l(1)adl13<1> (heat sensitive)
- RpS12: RpS12<G97D> PMID:31841522
- ke: ke<1>
- Mhc: Mhc<K1728del> (dominant) PMID:29946036
- srl: srl<KG08646> PMID:25071841
- Lim3: Lim3<C1177T> PMID:20838645; Lim3<G871C> PMID:20838645
- sgg: sgg<isoA> PMID:32760087
- Gpdh1 (Glycerol-3-phosphate dehydrogenase 1): Gpdh1<A10> PMID:35536221; Gpdh1<Δ9-2> (recessive) PMID:16204217
- crq: crq<unspecified> (conditional) PMID:27280707
- scat: scat<Δ244> PMID:34712272; scat<Δ312> PMID:34712272
- mor(1)11: mor(1)11<1>
- p38a: p38a<1> PMID:22014527
- pdm3: pdm3<f00828> PMID:18614681
- fbl: fbl<1> PMID:26322826; fbl<1> PMID:19602483; fbl<1> PMID:20351285; 1 more
- Sirt1: Sirt1<44> PMID:12663533
- nec: nec<9> PMID:12588861; nec<1> PMID:12588861
- lola: lola<KO.O> PMID:29212035
- Sting: Sting<Rxn> (conditional) PMID:30119996
- Galphaq: Gαq<1> (nutrition conditional) PMID:19289084
- Gk2: Gk2<RNAi.UAS> (nutrition conditional) PMID:22427807
- mir-277: mir-277<mut2.Ubi-p63E> (nutrition conditional) PMID:23669073; mir-277<Ubi-p63E.PZ> PMID:23669073
- park (parkin): park<25> (chemical conditional) PMID:20483372; park<c00062> PMID:25963948; park<13> PMID:24192653; 15 more
- twy: twy<NPΔ25> PMID:34357392; twy<m2> PMID:34357392
- RhoGEF3: RhoGEF3<KO> PMID:29101098
- CG14435: detr<1> PMID:38360932
- snRNA:U1:82Eb (small nuclear RNA U1 at 82Eb): snRNA:U1:82Eb<Δ> PMID:37917726
- Mtpbeta (Mitochondrial trifunctional protein beta subunit): Mtpβ<KO> PMID:22342726
- cGlr2: cGlr2<KO> (conditional) PMID:34261128
- Tbp: Tbp<sI10> (dominant) PMID:25104854
- Gba1b: Gba1b<L444P> PMID:39404383; Gba1b<D370S> PMID:39404383; Gba1b<KO> (recessive) PMID:27852774; 3 more
- hang: hang<AE10> PMID:16094367
- mt:Cyt-b: mt:Cyt-b<Brownsville> (maternal effect) PMID:21407254
- MetRS-m: MetRS-m<HV> PMID:22448145
- Pex19: Pex19<ΔF7> PMID:29282281
- PGRP-SD: PGRP-SD<sk1> PMID:30446385
- ATP8B: ATP8B<f05203> PMID:26305987
- mor(1)8: mor(1)8<1>
- Btk: Btk<fic-P>; Btk<fic-P> PMID:16023106; Btk<fic-P> PMID:10330180
- Csp: Csp<U1> (recessive) PMID:15010483
- CG5056: Oser1<DP00970> PMID:39164296
- Tat: Tat<mut> (recessive, nutrition conditional) PMID:33319750
- Mnt: Mnt<1> PMID:16055719; Mnt<2> PMID:16055719
- inaE: inaE<KG08585> (chemical conditional) PMID:24889782
- H: H<mutNLS3NES> PMID:38790181; H<WA> PMID:38790181
- mir-bft: mir-bft<Δ263a> (female, recessive) PMID:25535920
- Vha16-1: Vha16-1<m2> PMID:26436771; Vha16-1<EP2372> (dominant) PMID:26436771
- MCU: MCU<1> (semidominant) PMID:40973741; MCU<1> PMID:31042479
- slpr (slipper): slpr<BS06> PMID:22848763
- rumpel: rumpel<Δ+Cherry> PMID:34897385
- mir-276a: mir-276a<KO> (female, recessive) PMID:25535920; mir-276a<KO> (male, recessive) PMID:25535920
- cn: cn<3> PMID:33170836
- Fkbp12: Fkbp12<KG00828> PMID:27803160
- Ca-alpha1T: Ca-α1T<del> PMID:29720608
- Synj: Synj<RQ> (nutrition conditional) PMID:28331029
- Gart: Gart<2A-GAL4> PMID:37531254
- levy: levy<1> PMID:17435251
- mor(1)3: mor(1)3<1>
- Sdhaf3: Sdhaf3<null> (chemical conditional) PMID:24954417
- Dcr-2: Dcr-2<L811fsX> (conditional) PMID:21957285
- Ctns: Ctns<KO> (calorie restriction conditional) PMID:35175796
- ACOX1 (acyl-CoA oxidase 1): Acox1<CR00998-TG4.1> PMID:32169171
- mir-980: mir-980<NP3544> (heat sensitive) PMID:23107381; mir-980<KO> (male, recessive) PMID:25535920
- mir-8: mir-8<jk22> (temperature conditional) PMID:22174085
- fh: fh<RNAi.UAS.cLa> (nutrition conditional) PMID:25841783; fh<GAAs> PMID:38750879; fh<18GAA> PMID:32744307
- HtrA2: HtrA2<Δ1> PMID:19282869
- Pex16: Pex16<1> PMID:21826223
- mir-276b: mir-276b<KO> (male, recessive) PMID:25535920; mir-276b<KO> (female, recessive) PMID:25535920
- APP-BP1: APP-BP1<LP67> PMID:16628230
- Past1: Past1<110-1> PMID:19174465; Past1<88-1> PMID:19174465; Past1<60-4> PMID:19174465; 1 more
- norpA: norpA<EE5> (nutrition conditional) PMID:19289084
- Atg17: Atg17<MI01469> PMID:23819996
- Glys: Glys<8> PMID:30918052
- Blm: Blm<N1> (chemical conditional) PMID:24709634; Blm<N1> PMID:22183041
- sm: sm<05338> PMID:15676023
- PPO1: PPO1<Bc> (conditional) PMID:22227521; PPO1<Bc> (conditional) PMID:25092914
- Gabat: Gabat<PL00338> (nutrition conditional) PMID:26124278; Gabat<f01602> (nutrition conditional) PMID:26124278
- Sms (Spermine synthase): Sms<e00382> PMID:29097652
- Col4a1: Col4a1<DTS-L3> (adult stage, heat sensitive) PMID:26363084
- kat-60L1: kat-60L1<c01236> PMID:22915107; kat-60L1<BE6> PMID:22915107
- mof: mof<2> (female) PMID:22421046; mof<2> (female limited, germline clone) PMID:30530664
- Mad: Mad<c00574> PMID:39634109
- snRNA:U1:95Cb: snRNA:U1:95Cb<Δ> PMID:37917726
- BG02514: BG02514<BG02514> (male) PMID:16783380; BG02514<BG02514> (female) PMID:16783380
- qvr: qvr<EY04063> PMID:18635795; qvr<Δ40> PMID:32502393; qvr<1> PMID:8776866
- Sp7: Sp7<KG02818> (conditional) PMID:25092914
- sws: sws<4> PMID:9295388; sws<1> PMID:9295388; sws<2> PMID:9295388; 3 more
- Cisd2: Cisd<2-1> PMID:38273330
- Hsp22: Hsp22<EP3583-11> PMID:15331597
- Hsepi: Hsepi<d12> PMID:24133213
- ana3: ana3<unspecified> PMID:36970983
- TBC1d7: TBC1d7<KO> PMID:29187524
- Atxn7: Atxn7<KG02020> PMID:24493646
- mt:ATPase6: mt:ATPase6<1>; mt:ATPase6<1> PMID:21991365; mt:ATPase6<1> PMID:16421301
- LUBEL: LUBEL<MB00197> (conditional) PMID:30026495; LUBEL<MI14859> (conditional) PMID:30026495; LUBEL<CC-SS> PMID:27702987; 1 more
- ovo: ovo<D1> (nutrition conditional) PMID:37941770
- Mt2: Mt2<GS12412> (temperature conditional) PMID:15533947
- Miox: Miox<f01770> PMID:36835596
- Cpes: Cpes<KO> PMID:30185559; Cpes<1> PMID:36713590
- mtgo: mtgo<e02963> PMID:30539716; mtgo<e02963> (conditional) PMID:30539716
- CG2145: Arlr<262> PMID:37803019; Arlr<364> PMID:37803019
- Gbs-70E: Gbs-70E<del81> PMID:24727027
- wash: wash<Δ185> (adult stage, nutrition conditional) PMID:27884932
- SH3PX1: SH3PX1<d1> (recessive) PMID:31006650
- clu: clu<f04554> PMID:35332133; clu<f04554> PMID:19638420; clu<169> PMID:23835532; 3 more
- mir-317: mir-317<KO> (female, recessive) PMID:25535920; mir-317<KO> (male, recessive) PMID:25535920
- Nazo: Nazo<KO> PMID:38335241
- Sirt4: Sirt4<white+1> PMID:29872013; Sirt4<white+1> PMID:29378963
- REPTOR: REPTOR<KO> (nutrition conditional) PMID:25920570
- p53: p53<5A-1-4> (chemical conditional) PMID:30563404; p53<-ns>; p53<E4> PMID:12935877
- wrd: wrd<KO1> PMID:20444422
- ecd: ecd<1> (heat sensitive) PMID:33444449
- rb: rb<1> (male) PMID:17435236
- lace: lace<k05305> (recessive) PMID:12702658
- DJ-1alpha (DJ-1alpha): DJ-1α<Δ72> PMID:19723328
- NimB4: NimB4<sk2> PMID:34370384
- Atg16: Atg16<d67> PMID:27708416; Atg16<MI00187> (conditional) PMID:37248218
- Scsalpha1: Scsα1<KO> (male limited, nutrition conditional) PMID:28017724
- SiaT: Siat<S23> PMID:20445073
- Sh: Sh<16> PMID:15858564; Sh<mns> PMID:15858564; Sh<5> (dominant, female limited) PMID:6802662; 4 more
- SelR: SelR<w2> PMID:30388828
- amrt: amrt<Δ> PMID:34905536
- Hk: Hk<1> (dominant, female limited) PMID:6802662; Hk<Y> PMID:20429945; Hk<1> PMID:8776866; 4 more
- htt: htt<98E2> PMID:19380309; htt<98E2> PMID:25686248
- Syn: Syn<97> PMID:10961449
- Creld: Creld<Δ51> PMID:35867795
- mir-13b-2: mir-13b-2<KO> (male, recessive) PMID:25535920
- Sod2: Sod2<n283> PMID:16936783; Sod2<n283> PMID:18983909; Sod2<n283> (recessive) PMID:14704205; 5 more
- PQBP1: PQBP1<PL00109> (semidominant) PMID:22901698
- Dhps: Dhps<DG05802> (dominant) PMID:33852845
- vkg: vkg<k16721> PMID:8725239; vkg<k13802> PMID:8725239
- JmA: JmA<1> PMID:2114381; JmA<1> PMID:2517284
- HDAC6: HDAC6<KO> (nutrition conditional) PMID:28966044
- Mtpalpha: Mtpα<KO> PMID:22342726
- CG3776: CG3776<EP835> (male) PMID:18275960; CG3776<EP835> (female) PMID:18275960
- Haspin: Haspin<128> PMID:32750047
- CG2076: Tmbim5<KO> PMID:40973741
- loqs: loqs<f00791> PMID:22343898
- Ibf2: Ibf2<GSV17> PMID:24502977
- Prx5: Prx5<EY02106> PMID:20869434
- rdt: rdt<1>
- mor(1)10: mor(1)10<1>
- brp: brp<5.45> PMID:20980589; brp<1.3> PMID:20980589; brp<+t83.4> PMID:36469518; 1 more
- Ras85D: Ras85D<V12.GMR> PMID:37140455
- Hsp83: Hsp83<P> PMID:22369091
- stai: stai<B200> PMID:23840848
- Parg: Parg<27.1> PMID:14676324
- Hayan (hayan): Hayan<1> (conditional) PMID:22227521
- Rbp9: Rbp9<P2690> (progressive) PMID:20069381
- S6kII (Ribosomal protein S6 kinase II): S6kII<D1> PMID:16763554
- Kdm5: Kdm5<k06801> PMID:29764901; Kdm5<10424> PMID:29764901
- CG4743: CG4743<I172G> PMID:33608280
- Gyf (Gigyf): Gyf<MI00455> PMID:26086452
- Nab2 (Nuclear polyadenosine RNA-binding 2): Nab2<ex3> PMID:21734151; Nab2<ex3> PMID:38985523
- Nil: Nil<1> PMID:35037620
- Moe: Moe<NES> (male) PMID:33606336
- drd: drd<lwf> (nutrition conditional) PMID:19500585; drd<1> PMID:33599608; drd<lwf> PMID:18719404; 3 more
- Rac2: Rac2<DG19808> (recessive) PMID:24488496
- Dbct: Dbct<Δ> (dominant) PMID:39838082; Dbct<Δ> PMID:32680850
- otu: otu<1> (female) PMID:12655136; otu<6> (female) PMID:12655136; otu<7> (female) PMID:12655136
- corto: corto<420> PMID:9463384
- tau: tau<CR70012-TG4.0> PMID:39187706
- BG01950: BG01950<BG01950> (male limited) PMID:20686706
- dock: dock<04723> PMID:8646773
- TBPH: TBPH<DD96> PMID:23307927; TBPH<Δ23> PMID:31332509; TBPH<Δ23> PMID:19379745; 2 more
- mir-990: mir-990<KO> (male, recessive) PMID:25535920; mir-990<KO> (female, recessive) PMID:25535920
- Mon1: Mon1<Δ181> (recessive) PMID:26290519
- Vps16B (Vacuolar protein sorting 16B): Vps16B<1> (conditional) PMID:27496733
- Clbn: Clbn<1Q> PMID:22964637
- cGlr1: cGlr1<KO> (conditional) PMID:34261128
- Gdh: Gdh<EY07150> (nutrition conditional) PMID:26124278
- Urm1: Urm1<n123> PMID:26715182
- w: w<1118> PMID:31862863; w<1118> PMID:29354028
- hppy: hppy<SH1261> PMID:20457147
- snRNA:U1:95Ca: snRNA:U1:95Ca<Δ> PMID:37917726
- Vps33B: Vps33B<5.20> (conditional) PMID:27496733
- Idh: Idh<GE9298> PMID:28827794
- Timp: Timp<S1> PMID:28576972
- Sox15: Sox15<26> (recessive) PMID:19176582
- para: para<R-C> (dominant) PMID:34475263; para<R-H> (dominant) PMID:34475263; para<Shu> (male) PMID:27844061; 1 more
- Coq2: Coq2<+t.4.8> PMID:21703546
- vacu: vacu<ND12> PMID:12136022
- Scamp: Scamp<63A> PMID:25478561
- Ppat-Dpck: Ppat-Dpck<43> PMID:18407920
- Ald1: Aldo<m4> (recessive) PMID:22882183
- eEFSec: eEFSec<KO46> (chemical conditional) PMID:21622567; eEFSec<KO24> (chemical conditional) PMID:21622567
- ari-1 (ariadne 1): ari-1<A> (recessive) PMID:29689197; ari-1<T-GT15> (recessive) PMID:29689197
- comt: comt<4> (heat sensitive) PMID:25519897; comt<6> (heat sensitive) PMID:25519897; comt<1> (heat sensitive) PMID:25519897; 1 more
- spz: spz<4> (conditional) PMID:27631699; spz<4> (conditional) PMID:34432851; spz<4> (conditional) PMID:25092914
- PKD: PKD<26> (male limited) PMID:31142547
- DCTN1-p150: DCTN1-p150<G38S> (recessive) PMID:22542187; DCTN1-p150<Gl-1> PMID:22268717
- tefu: tefu<atm-8> PMID:23502677; tefu<atm-8> (dominant) PMID:22355133
- vap: vap<KS67> (recessive) PMID:12529440; vap<2> (recessive) PMID:12529440; vap<2> (calorie restriction conditional) PMID:30735514; 1 more
- spongecake: spongecake<1> (recessive, heat sensitive) PMID:9382801
- gb: gb<KG07905> (conditional) PMID:24210616
- mir-14: mir-14<Δ1> PMID:12725740; mir-14<Δ1> PMID:17761811; mir-14<Δ1> (female) PMID:12725740
- PGRP-LC: PGRP-LC<ΔE> (conditional) PMID:22227521
- hig (hikaru genki): hig<dd37> PMID:25319684; hig<dd37> PMID:26758847
- Dhpr: Dhpr<17-4> PMID:31555733
- Pgk: Pgk<nubian> PMID:15140922
- dj-1beta: dj-1β<A286> PMID:17651920; dj-1β<Δ93> PMID:20457924; dj-1β<A286> PMID:20423725
- Trm7-32 (tRNA methyltransferase 7-32): Trm7-32<K28A> PMID:31943105
- mir-282: mir-282<RSX> PMID:23852386; mir-282<KO> (female, recessive) PMID:25535920
- Drice: Drice<Δ1> PMID:23784845
- mor(1)2: mor(1)2<1>
- kuk: kuk<hs.PB> PMID:18494863
- Thor: Thor<Δ1034-2617> PMID:16055649; Thor<k13517> PMID:19804760
- Drep2: Drep2<ex13> PMID:25392983; Drep2<ex27> PMID:25392983
- Socs36E: Socs36E<UASp.cCa> (parental effect) PMID:12101419
- Marcal1: Marcal1<del> (heat sensitive) PMID:22378147
- tko: tko<25t> (conditional) PMID:31076384
- mir-34: mir-34<c120> PMID:29809154
- mt:CoI: mt:CoI<T300I> PMID:38242869; mt:CoI<T300I> PMID:25501370; mt:CoI<T300I> (heat sensitive) PMID:24614071
- nAChRbeta1: nAChRβ1<Δex5> PMID:34849910; nAChRβ1<Δex3> PMID:34849910; nAChRβ1<R81T> (male, semidominant) PMID:32510730
- C3G: C3G<MS> PMID:20209136
- Sox21a: Sox21a<f04672> (female) PMID:26565904
- mir-927: mir-927<KO> (male, recessive) PMID:25535920
- mir-981: mir-981<KO> (female, recessive) PMID:25535920; mir-981<KO> (male, recessive) PMID:25535920
- PAPLA1: PAPLA1<KO> PMID:25002678
- alpha-Est7: α-Est7<1> PMID:22198472
- bbg: bbg<B211> PMID:23378635
- foxo: foxo<Δ94> PMID:21443682; foxo<Δ94> PMID:24508462; foxo<Δ94> PMID:26119340; 2 more
- CG4577: Spar<ΔExon1> PMID:38904987
- mir-284: mir-284<KO> (female, recessive) PMID:25535920
- Gk1: Gk1<RNAi.UAS> (nutrition conditional) PMID:22427807
- mor(1)12: mor(1)12<1>
- sub: sub<Dub> PMID:8005447
- Gadd45 (Growth arrest and DNA damage-inducible 45): Gadd45<F17> PMID:33913484
- SmB: SmB<MI07584-GFSTF.0> (recessive) PMID:31597093
- nAChRalpha4: nAChRα4<rye> PMID:32502393
- Trap1: Trap1<4> PMID:23328674; Trap1<Δ4> (adult stage, semidominant) PMID:34769067
- MTF-1: MTF-1<Δ637-791.tub> PMID:22138226; MTF-1<Δ580-791.tub> PMID:22138226; MTF-1<Δ761-791.tub> PMID:22138226; 2 more
- iPLA2-VIA: iPLA2-VIA<null> PMID:31548400; iPLA2-VIA<28FRT> PMID:29440694; iPLA2-VIA<Δ174> PMID:29909971; 6 more
- Hand: Hand<173> PMID:17904115
- G9a: G9a<DD2> (conditional) PMID:25880195; G9a<DD3> (conditional) PMID:25880195
- Tpi: Tpi<T74R.G75E> (recessive) PMID:27031109; Tpi<G75E> (recessive) PMID:27031109; Tpi<T74R> (recessive) PMID:27031109; 6 more
- Prat: Prat<12A19> (dominant, female) PMID:15611171; Prat<16A6> (dominant, female) PMID:15611171
- aop: aop<pok-1> PMID:28306024
- nAChRalpha1: nAChRα1<KO> PMID:28049707
- beta-Spec: β-Spec<em6> PMID:20573981
- puml: puml<1> PMID:31164391
- CPT2: Cpt2<δ3> PMID:25588812
- Dro: Dro<SK4> (conditional) PMID:35730150; Dro<SK3> (conditional) PMID:35730150; Dro<Btn-Thr> (conditional) PMID:35730150
- mle: mle<nap-ts1> PMID:16272407; mle<nap-ts1> (recessive, heat sensitive) PMID:18208580; mle<nap-ts1> (temperature conditional) PMID:22513411
- dnr1: dnr1<2-133> (recessive) PMID:23613578
- BG01976: BG01976<BG01976> (male limited) PMID:20686706
- ND-23: ND-23<60114> (recessive) PMID:29496745
- PGRP-LB: PGRP-LB<Δ> (conditional) PMID:22118526; PGRP-LB<Δ> (conditional) PMID:29398649; PGRP-LB<Δ> PMID:27851910
- Srrm234: Srrm234<eMIC-> (recessive) PMID:35089784
- Ppcs: Ppcs<1> PMID:18407920
- REPTOR-BP: REPTOR-BP<KO> (nutrition conditional) PMID:25920570
- Nrx-1: Nrx-1<Δ83> PMID:17498701
- Cln3: Cln3<ΔMB1> (recessive) PMID:21372148
- Adar: Adar<P> PMID:11254668
- CG16717: Mpped<KO> PMID:37733787
- Egm (Enigma): Egm<H> PMID:16434470
- sgll: sgll<KI.hPNPO.D33V> PMID:35217610; sgll<95> PMID:31261385; sgll<KI.hPNPO.R116Q> PMID:35217610; 1 more
- ERp44: ERp44<f20> (calorie restriction conditional) PMID:34031268
- BTBD9: BTBD9<wlst1> PMID:22658601; BTBD9<wlst2> PMID:22658601
- bmm: bmm<1> (recessive) PMID:16054079; bmm<1> (female) PMID:31961851
- Npc2a: Npc2a<376> PMID:17804599; Npc2a<271> PMID:17804599; Npc2a<239> PMID:17804599
- Nprl3: Nprl3<1> (nutrition conditional) PMID:27672113
- Atg8a: Atg8a<KG07569> (chemical conditional) PMID:30563404; Atg8a<EP362> (male) PMID:17435236; Atg8a<KG07569> (calorie restriction conditional) PMID:30735514; 4 more
- Ptp61F: Ptp61F<Δ> PMID:23339871
- rn: rn<13-1> (recessive)
- wfs1: wfs1<LL07290> (dominant) PMID:29357349
- spas: spas<17-7> PMID:15562320; spas<5.75> PMID:15562320; spas<10-12> PMID:15562320; 1 more
- dnc: Pde4<dnc-M11> (female) PMID:12655136
- mbt: mbt<P1> PMID:34125184
- GLaz: GLaz<Δ2> PMID:16581513
- AGO2 (Argonaute 2): AGO2<51B> PMID:23563579; AGO2<454> PMID:23563579; AGO2<414> PMID:23563579; 1 more
- Cdk5alpha: Cdk5α<20C> (recessive) PMID:17368005; Cdk5α<+t5.5> PMID:29469033
- imd (immune deficiency): imd<1> (adult stage, conditional) PMID:33319966; imd<10191> (conditional) PMID:25092914; imd<1> (conditional) PMID:27631699; 2 more
- Vps29: Vps29<1> PMID:32286230
- Baldspot: Baldspot<04106> PMID:17666430
- Dronc (Death regulator Nedd2-like caspase): Dronc<unspecified> (recessive) PMID:15800001; Dronc<I29> PMID:23784845
- puf: puf<A459> PMID:24173801
- InR: InR<E19> PMID:20976250; InR<E19> (recessive) PMID:11292875
- Ilp1: Ilp1<unspecified> (male, nutrition conditional) PMID:27197757
- azot (ahuizotl): azot<KO> PMID:25601460
- Bcat (Branched chain amino acid transaminase): Bcat<Δ> (dominant) PMID:39838082
- kermit: kermit<M262> PMID:21029723
- stc: stc<KG01230> (female limited) PMID:15379853
- GstO2: GstO2<DB58>
- E(z): E(z)<A691G.αTub84B.EGFP> PMID:37314226
- Lrrk: Lrrk<ex1> PMID:26727265
- sni: sni<1> (conditional) PMID:22227001
- Hasp: Hasp<D1> PMID:26758847
- Mob4 (MOB kinase activator 4): Mob4<EYΔL307> PMID:20392941
- Trx2: Trx2<T1> PMID:20600005; Trx2<6> PMID:17567437
- MICU3: MICU3<27> PMID:31042479; MICU3<27> (recessive) PMID:40973741
- Nprl2 (Nitrogen permease regulator-like 2): Nprl2<1> (nutrition conditional) PMID:27672113
- Rab19: Rab19<Gal4-KO> (heat sensitive) PMID:33666175
- Hecw: Hecw<CI> PMID:34531401; Hecw<KO> PMID:34531401
- cysu: cysu<MB04819> PMID:28077066
- BG00719: BG00719<BG00719> (female limited) PMID:20686706
- mGluR: mGluR<112b> PMID:31103635
- KCNQ: KCNQ<370> (female) PMID:17360457; KCNQ<186> (female) PMID:17360457
- Atg1: Atg1<Δ3D> (dominant) PMID:19145255
- Atpalpha: Atpα<DTS1> (dominant) PMID:16272407; Atpα<CJ10> (dominant) PMID:19455355; Atpα<mut> (dominant) PMID:38767491; 7 more
- Uba1: Uba1<B1> (dominant) PMID:23382794; Uba1<B2> (dominant) PMID:23382794; Uba1<A1> (dominant) PMID:23382794
- Sod3: Sod3<G3462> PMID:21635891
- rho-7: rho-7<pΔ1> PMID:16713954
- Cat: Cat<n1> PMID:12715897; Cat<n1> PMID:18983909
- sturkopf: sturkopf<35.7> (male limited) PMID:30917324; sturkopf<35.7> (adult stage, calorie restriction conditional) PMID:30917324
- SdhB: SdhB<EY12081> (chemical conditional) PMID:24954417
- Hsp23: Hsp23<KO2> (cold sensitive) PMID:34562590; Hsp23<KO1> (cold sensitive) PMID:34562590
- Fer2: Fer2<MB09480> (recessive) PMID:29529025
- sina: sina<SH> PMID:17561381; sina<3> PMID:2146028; sina<2> PMID:2146028
- Lst: Lst<1> PMID:25651184
- Raf: Raf<1> PMID:28306024
- yata: yata<KE2.1> PMID:31862863; yata<KE2.1> PMID:19209226
- Abl: Abl<l3> PMID:2118870; Abl<l2> PMID:2118870
- Mgat1: Mgat1<1> (female, recessive) PMID:16522637; Mgat1<1> PMID:20457894; Mgat1<1> (male, recessive) PMID:16522637
- Cndp2: Cndp2<Δ35bp> PMID:32522930; Cndp2<LL07964> PMID:32522930
- M6: M6<EY07032> (recessive) PMID:22762289
- bchs: bchs<EP2299> PMID:12598614; bchs<5> PMID:12598614; bchs<6> PMID:12598614; 3 more
- gpp (grappa): gpp<1A> PMID:19348653
- Aduk (Another Drosophila Unc-51-like kinase): Aduk<Δ3b> PMID:27717182
- wake: wake<EY02219> PMID:36469518; wake<32099> PMID:35523813
- Chchd2: Chchd2<H43> PMID:28589937; Chchd2<null> PMID:28589937; Chchd2<null> PMID:39131911
- Tbh: Tbh<nM18> PMID:29212035
- daw: daw<d05680> (female) PMID:39634109
- mt:ND2: mt:ND2<del1> PMID:25085991
- drpr: drpr<Δ5> (recessive) PMID:25111228
- pnr: pnr<VX6> (dominant) PMID:19494035
- BG01272: BG01272<BG01272> (male) PMID:16783380
- Ppt1: Ppt1<A179T> PMID:16452138; Ppt1<S77F> PMID:16452138
- CG10527: CG10527<KG05615> PMID:18242777
- cm: cm<1> (male) PMID:17435236
- Nf1: Nf1<P1> PMID:17369827; Nf1<P2> PMID:17369827
- hll: hll<1> PMID:26893370
- CG13531: Spg11<CRISPR> PMID:40550407
- mtd (mustard): mtd<MI02920-TG4.0> PMID:31785787
- pirk: pirk<EY00723> PMID:18692774; pirk<EY00723> (conditional) PMID:22118526
- Tace (tace): Tace<1> PMID:32715522
- Kdm4A: Kdm4A<KG04636> (male limited, recessive) PMID:19786080
- Smox: Smox<sfGFP,Tag:FLAG> (male) PMID:39634109
- Tsp42Ef: Tsp42Ef<BG00864> (male limited) PMID:20686706
- CG31370 (uncharacterized protein): CG31370<del> (adult stage, chemical conditional) PMID:36003262
- Vmat: Vmat<SH0459> (dominant, female) PMID:19033154; Vmat<SH0459> (male, recessive) PMID:19033154
- TER94: TER94<P134L.sfGFP> PMID:33479240; TER94<T259A.sfGFP> (dominant) PMID:34160014; TER94<R152H.sfGFP> (dominant) PMID:34160014; 2 more
- Mnn1: Mnn1<Δ46> (male) PMID:16930585; Mnn1<Δ79> (male) PMID:16930585
- mor(1)7: mor(1)7<1>
- Cdc27: Cdc27<L7123> PMID:12082146
- CG8176: Sgip1<KO-WS> PMID:39332416
- Ih: Ih<f03355> PMID:22314484
- inc: inc<f00285> (male) PMID:36469518; inc<1> PMID:22196332; inc<f00285> PMID:32502393; 1 more
- Crtc (CREB-regulated transcription coactivator): Crtc<25-3> PMID:18460334; Crtc<A4-32> PMID:18460334
- Dredd: Dredd<L23> (conditional) PMID:30026495
- porin: porin<k08405> (recessive) PMID:12207222; porin<Rev8> PMID:20110367; porin<k05123> (recessive) PMID:12207222
- mor(1)6: mor(1)6<1>
- lt: lt<4>; lt<1> (male) PMID:17435236
- Hsp70Bc: Hsp70Bc<+t14> (conditional) PMID:11404055
- slo: slo<1> PMID:31438578
- Glyp (Glycogen phosphorylase): Glyp<3-13> PMID:30918052
- mor(1)13: mor(1)13<1>
- Nepl15: Nepl15<ko67> (calorie restriction conditional) PMID:33483521; Nepl15<ko88> (calorie restriction conditional) PMID:33483521
- rumi: rumi<Δ26> PMID:21771811
- Mettl3: Mettl3<Δcat> PMID:27919077
- Svip: Svip<KO> PMID:33479240
- anox (anorexia): Acbp-Ank<GS1189> PMID:21917925
- Dis3l2: Dis3l2<12> PMID:33370287
- Eip74EF: Eip74EF<A.hs> (heat sensitive) PMID:22343898
- iav: iav<K1> PMID:8496068
- Indy: Indy<302> (recessive) PMID:11118146
- CG11700: CG11700<null> (male) PMID:22135190
- Dmtn: Dmtn<e01970> (recessive) PMID:23409049
- MAN1: MAN1<ΔC> PMID:20036230
- Atg101: Atg101<6h> PMID:30760524
- ref(2)P: ref(2)P<od2> PMID:24157867; ref(2)P<od3> PMID:24157867
- Vps35: Vps35<MH20> (dominant) PMID:28482024
- CG7156: Rps6kc1<MI12022> PMID:41130203
- Grip71: Grip71<GE30807> PMID:16476773
- car: car<1> (male) PMID:17435236
- chico: chico<1> (male, recessive) PMID:11292874; chico<1> (nutrition conditional) PMID:11951037
- Calx: Calx<B> PMID:32550491; Calx<A> PMID:32550491
- mir-184: mir-184<KO> (male, recessive) PMID:25535920
- sesB: sesB<1> (male limited) PMID:20009008; sesB<1> PMID:22851652; sesB<1> PMID:24812436; 1 more
- ana: ana<9> (conditional) PMID:9240375
- Srpk79D (Serine-arginine protein kinase at 79D): Srpk79D<P1> (recessive) PMID:19851455; Srpk79D<VN100> (recessive) PMID:19851455
- Dyro: Dyro<A84> (adult stage, dominant, conditional) PMID:33319966; Dyro<P1-13> (adult stage, dominant, conditional) PMID:33319966; Dyro<EY10224> (adult stage, dominant, conditional) PMID:33319966
- N: N<l1N-ts1> (heat sensitive) PMID:11711879; N<ΔEGF1-18.hs> (heat sensitive) PMID:11711879; N<ΔLNΔCDC10.hs> (heat sensitive) PMID:11711879; 1 more
- Hap40: Hap40<ko3> PMID:35853002; Hap40<ko7> PMID:35853002
- ben: ben<1> PMID:24162658
- hys: hys<1> (recessive) PMID:15229323
- SCCRO: SCCRO<J34> PMID:26792857
- per: per<01> PMID:25171136
- YME1L: YME1L<del> (rescuable maternal effect) PMID:26160069
- Mul1: Mul1<A6> PMID:31138137
- Daxx: Daxx<U42> PMID:17933869; Daxx<U32> PMID:17933869; Daxx<U26> PMID:17933869
- mir-210: mir-210<KO> (male, recessive) PMID:25535920
- fuss (fussel): fuss<Df(4)CORL> PMID:22874913
- Pp2B-14D: Pp2B-14D<act.tin.C.EYFP> PMID:25081566
- bun: bun<M15> PMID:19328837
- sra: sra<KO>; sra<KO> PMID:21900555
- ry: ry<26> (male, heat sensitive) PMID:17435236
- Alk: Alk<ΔRA> PMID:38904987
- Appl: Appl<d> PMID:22266106
- CG18135: CG18135<MZ4CM3> PMID:38957808
- MnM: MnM<CR01157-TG4.1> PMID:33033063
- Scgdelta: Scgδ<KG05430> PMID:17855453; Scgδ<28> PMID:17855453; Scgδ<840> PMID:17855453
- pain: pain<EP2621> PMID:23247253
- bisc: bisc<Δ> PMID:34905536
- prc (pericardin): prc<MB03017> PMID:23874219
- shop: shop<C15> (nutrition conditional) PMID:38416643
- hook: hook<1> (male) PMID:17435236
- Sirt6: Sirt6<bck-L1> PMID:35233942; Sirt6<bck-L2> PMID:35233942
- Rtnl1: Rtnl1<1.W> PMID:16847576; Rtnl1<1.W> (heat sensitive) PMID:16847576
- kek5: kek5<fe148> (recessive) PMID:19013143; kek5<Δ1> (recessive) PMID:19013143
- cac: cac<H18> (female limited) PMID:29720608; cac<exon7Δ> PMID:30397173
- glob1: glob1<KG06649> PMID:26426154
- Diedel: Diedel<1> PMID:26739560
- eggroll: eggroll<1> PMID:9382801
- chk: chk<CRSPR> PMID:29352169; chk<CRSPR> (conditional) PMID:29352169; chk<MB04207> PMID:29352169; 1 more
- Pngl: Pngl<ex14> (recessive) PMID:28826503
- loh: loh<MB05750> PMID:23874219
- WRNexo: WRNexo<Δ> (chemical conditional) PMID:24709634
- Galphao: Gαo<G203R> PMID:36206333
- CenG1A: CenG1A<Δ9> PMID:37470098
- ntc: ntc<ms771> PMID:37535686
- pygo: pygo<F773W> PMID:38892188
- mir-969: mir-969<KO> PMID:32397794
- ReepA: ReepA<541> PMID:31803000
- mor(1)1: mor(1)1<1>
- Dif: Dif<1> (conditional) PMID:21424695
- NLaz: NLaz<NW5> PMID:19390610
- spin: spin<Δ2b> (recessive) PMID:15998804; spin<1> (male) PMID:11340170; spin<1> (female) PMID:11340170
- PheRS-m: PheRS-m<C19X> (dominant) PMID:36205831; PheRS-m<D127Y> (semidominant) PMID:36205831
- FoxP: FoxP<del> (recessive) PMID:30753188
- CG41128 (uncharacterized protein): Mic10b<KO> PMID:38253420
- rin (rasputin): rin<3> (recessive) PMID:24069162
- amx: amx<ΔCDS> PMID:34905536
- mei-9: mei-9<a>
- wiser: wiser<ts1> (heat sensitive) PMID:18536996
- Hsp27: Hsp27<-0.7> PMID:18229455
- mor(1)9 (mortality gene (1)9): mor(1)9<1>
- ap: ap<KO2> PMID:37804590; ap<MM-Mcp> PMID:18202363; ap<md544> PMID:9729499; 1 more
- Bulli: Bulli<6-61> PMID:32499409
